microRNA set: CTSA
Species: Homo sapiens
Database: miEAA, miRTarBase mature

microRNAs (30):
- hsa-miR-155-5p
- hsa-miR-6805-5p
- hsa-miR-20a-5p
- hsa-miR-3179
- hsa-miR-3202
- hsa-miR-204-3p
- hsa-miR-3192-5p
- hsa-miR-330-5p
- hsa-miR-326
- hsa-miR-4646-5p
- hsa-miR-8073
- hsa-miR-221-5p
- hsa-miR-1910-5p
- hsa-miR-941
- hsa-miR-4314
- hsa-miR-503-5p
- hsa-miR-6506-5p
- hsa-miR-130a-3p
- hsa-miR-760
- hsa-miR-5196-5p
- hsa-miR-6820-5p
- hsa-miR-17-5p
- hsa-miR-6770-3p
- hsa-miR-4467
- hsa-miR-619-5p
- hsa-miR-4747-5p
- hsa-miR-6838-3p
- hsa-let-7e-5p
- hsa-miR-1296-5p
- hsa-miR-486-3p
